# Gall bladder cancer

Organism: Homo sapiens
Source: Enrichr library Rare Diseases AutoRIF ARCHS4 Predictions
Set type: genes associated with a disease
Resource: https://amp.pharm.mssm.edu/geneshot/

Genes (200):
ZDHHC5, SPSB1, LSR, SLC15A3, DNM2, AMPD3, MGAT1, TRIP10, NFKB2, PFKFB3, TGOLN2, GAK, ABCC1, NR1H4, TMEM51, FCGRT, SEC16B, CTSD, GLYCTK, CTSA, RNF19B, GANAB, FAM120A, FURIN, NINJ1,
CLDN23, TDP2, CAPN1, TMBIM1, SUPT6H, SDF4, METRNL, FTL, IL13RA1, NAGLU, TSPAN8, APH1A, MLEC, ACSL5, LRRC59, ABCD1, UPF1, MAN2B1, SLC4A2, SQOR, PI4K2B, POR, TNS3, ENTPD8, ESRRA,
HEXB, SURF4, RAB20, IER3, ARHGEF11, SEPHS2, STK24, CREG1, PRR15L, SLC39A14, ARHGEF16, RELB, RBM47, CTSB, SPR, HNF4A, MGAT4B, CCL15-CCL14, NUCB1, INF2, MYO1E, RNPEP, MMP19, EPCAM, RRBP1,
LASP1, ATP13A3, CTSZ, PLAUR, SEPTIN9, MYO5B, UBE2Z, B3GNT3, EHD1, EIF4G1, ADAMDEC1, SLC39A7, CEBPB, RPN1, SRC, CTNND1, CLDN7, PHRF1, GRINA, PCK2, CFB, C1QA, ACP2, WDR1, PLXNB2,
TJP2, ANXA11, TMEM54, SDC4, TRIM25, SRXN1, P4HB, F11R, SERINC2, CORO1B, CLRN3, CTSH, MAPK13, EPOP, RAB7B, MYO1D, PLCB3, PTPN1, TM9SF3, SELENOP, SPHK1, TMEM127, CYP27A1, SNX9, NR1I2,
MVP, KIAA2013, PACSIN2, UNC93B1, MAPKAPK2, GRN, STEAP3, MISP, FLVCR2, LGALS4, ANPEP, PIM3, FUT3, NECTIN2, CYP4F12, CLUH, TICAM1, TNIP1, SQSTM1, ASL, NFKB1, SZRD1, CANT1, FABP1, CYFIP1,
PPIF, ST14, SEC61A1, C2, C1QC, KHNYN, PRSS8, GUCY2C, TMEM63B, PARP4, OSGIN1, FCGBP, INSIG1, TOM1, EPHX1, CERS2, CHMP4B, GPA33, CGN, PLS1, VDR, ISY1-RAB43, LAMP1, MOGS, BCL3,
CES2, PDIA3, GPR84, LRP5, USP12, GAA, ZC3H12A, HDLBP, RAB5C, RAB35, CTNNA1, FLII, SPINT1, MOGAT2, SUCLG2, OGFR, GSR, ICAM1, EPS8L3, ADH1C, SMG5, SBNO2, EPS8L2, AKR7A3, NOP9
